Organism: Mus musculus
Source: MSigDB 2026.2.Mm, Mammalian Phenotype Ontology

Members (5):
Cnga1 Iqcb1 Prom1 Prph2 Rho

Gene list: MP_ABSENT_A_WAVE
absence of the wave in the electroretinogram that reflects the health of the outer layers of the retina, which includes the rod and cone cell bodies
Exact source: MP:0014658
